Organism: Mus musculus
Source: singleCellBase
Tissue: Heart

Markers, PMID 31320323 (13):
Aldh1b1, Birc5, Cks2, H2az1, Myl1, Pclaf, Pttg1, Ranbp1, Sae1, Stmn1, Tuba1b, Tubb5, Ube2c

Markers, PMID 31341279 (5):
- Nr2f1 (nuclear receptor subfamily 2, group F, member 1)
- Dlx2 (distal-less homeobox 2)
- Twist1 (twist basic helix-loop-helix transcription factor 1)
- Dlx5 (distal-less homeobox 5)
- Barx1 (BarH-like homeobox 1)

Markers, PMID 32521264 (3):
- Msx1 (msh homeobox 1)
- Sox9 (SRY (sex determining region Y)-box 9)
- Twist1 (twist basic helix-loop-helix transcription factor 1)

Markers, PMID 31146585 (5):
Cnp, Gpm6b, Mbp, Prnp, Vwa1

Markers, PMID 32384695 (8):
- Abcc9 (ATP-binding cassette, sub-family C member 9)
- Kcnj8 (potassium inwardly-rectifying channel, subfamily J, member 8)
- Trpc3 (transient receptor potential cation channel, subfamily C, member 3)
- Pgdfrb
- Steap4 (STEAP family member 4)
- Rgs5 (regulator of G-protein signaling 5)
- Notch3 (notch 3)
- Dtx3 (deltex 3, E3 ubiquitin ligase)

Markers, PMID 32013057 (37):
Bri3, Ca1, Camk1d, Clip4, Coq7, Cox6b1, Dlst, Fastk, Fgfr2, Gpam, Grm8, Hexb, Hnrnpa2b1, Hrc, Hsp90ab1, Ldb3, Lpl, Nceh1, Ndufa5, Nexn, Nisch, Nmbr, Pam, Phkg1, Pitpna,
Ppp1cb, Rabgef1, Rps3, Sod2, Tpm1, Trdn, Tsc22d4, Ttc41, Yjef, Zc3h7a, Zfp106, Zranb3

Markers, PMID 32013057 (34):
- Adipor2 (adiponectin receptor 2)
- Afap1l2 (actin filament associated protein 1-like 2)
- Apba1 (amyloid beta precursor protein binding family A member 1)
- Apbb2 (amyloid beta precursor protein binding family B member 2)
- Arhgap31 (Rho GTPase activating protein 31)
- Arhgef28 (Rho guanine nucleotide exchange factor 28)
- B4galnt2 (beta-1,4-N-acetyl-galactosaminyl transferase 2)
- Bmx (BMX non-receptor tyrosine kinase)
- Col18a1 (collagen, type XVIII, alpha 1)
- Efnb2 (ephrin B2)
- Efr3b (EFR3 homolog B)
- Eln (elastin)
- Eng (endoglin)
- Epas1 (endothelial PAS domain protein 1)
- Eps8l2 (EPS8-like 2)
- Fbln5 (fibulin 5)
- Flt1 (FMS-like tyrosine kinase 1)
- Lama3 (laminin, alpha 3)
- Map4k3 (mitogen-activated protein kinase kinase kinase kinase 3)
- Mecom (MDS1 and EVI1 complex locus)
- Myo10 (myosin X)
- Nuak1 (NUAK family, SNF1-like kinase, 1)
- Pcsk5 (proprotein convertase subtilisin/kexin type 5)
- Pecam1 (platelet/endothelial cell adhesion molecule 1)
- Podxl (podocalyxin-like)
- Ptprb (protein tyrosine phosphatase receptor type B)
- Rasgrf2 (RAS protein-specific guanine nucleotide-releasing factor 2)
- Slc6a6 (solute carrier family 6 (neurotransmitter transporter, taurine), member 6)
- Sncaip (synuclein, alpha interacting protein (synphilin))
- Spata13 (spermatogenesis associated 13)
- St8sia6 (ST8 alpha-N-acetyl-neuraminide alpha-2,8-sialyltransferase 6)
- Stmn2 (stathmin-like 2)
- Utrn (utrophin)
- Vegfc (vascular endothelial growth factor C)

Markers, PMID 31723062 (36):
- Abi1 (abl interactor 1)
- Arhgap18 (Rho GTPase activating protein 18)
- Bicc1 (BicC family RNA binding protein 1)
- Bicd1 (BICD cargo adaptor 1)
- C3 (complement component 3)
- Cdh11 (cadherin 11)
- Cdon (cell adhesion associated, oncogene regulated)
- Celf2 (CUGBP, Elav-like family member 2)
- Col3a1 (collagen, type III, alpha 1)
- Crip1 (cysteine-rich protein 1)
- Dpp4 (dipeptidylpeptidase 4)
- Efemp1 (epidermal growth factor-containing fibulin-like extracellular matrix protein 1)
- Efna5 (ephrin A5)
- Flrt2 (fibronectin leucine rich transmembrane protein 2)
- Gpc3 (glypican 3)
- Gpm6a (glycoprotein m6a)
- Igfbp5 (insulin-like growth factor binding protein 5)
- Igfbp6 (insulin-like growth factor binding protein 6)
- Il1rapl1 (interleukin 1 receptor accessory protein-like 1)
- Kcnd2 (potassium voltage-gated channel, Shal-related family, member 2)
- Mast4 (microtubule associated serine/threonine kinase family member 4)
- Muc16 (mucin 16)
- Pbx1 (pre B cell leukemia homeobox 1)
- Pcdh15 (protocadherin 15)
- Pkhd1l1 (polycystic kidney and hepatic disease 1-like 1)
- Plce1 (phospholipase C, epsilon 1)
- Plxna4 (plexin A4)
- Ptprd (protein tyrosine phosphatase receptor type D)
- Rarres2 (retinoic acid receptor responder (tazarotene induced) 2)
- Rbfox1 (RNA binding protein, fox-1 homolog (C. elegans) 1)
- S
- Sema3d (sema domain, immunoglobulin domain (Ig), short basic domain, secreted, (semaphorin) 3D)
- Slit3 (slit guidance ligand 3)
- Sox6 (SRY (sex determining region Y)-box 6)
- Sugct (succinyl-CoA glutarate-CoA transferase)
- Sulf1 (sulfatase 1)

Markers, PMID 31723062 (36):
Rarres2, Flrt2, Cdh11, Gpm6a, Sugct, Sox6, Abi1, Sulf1, Efna5, Gpc3, Igfbp6, S, Muc16, C3, Sema3d, Rbfox1, Ptprd, Cdon, Arhgap18, Dpp4, Slit3, Col3a1, Efemp1, Pcdh15, Il1rapl1,
Kcnd2, Mast4, Pkhd1l1, Plxna4, Crip1, Celf2, Bicc1, Igfbp5, Bicd1, Plce1, Pbx1

Cell type: Neural cells, Heart
Subtypes: Neural cells c3; Neural crest cells; Neural crest-derived cells; Neuronal cells; Neuronal cells (ano1 high); Neuronal cells (ano1 low); Neuronal like
Papers: Nkx2-5 defines a subpopulation of pacemaker cells and is essential for the physiological function of the sinoatrial node in Mouse | Single-cell analysis of cardiogenesis reveals basis for organ level developmental defects | PRMT1-p53 Pathway Controls Epicardial EMT and Invasion | Single-Cell Analysis of the Normal Mouse Aorta Reveals Functionally Distinct Endothelial cells Populations | Integrative Cluster Analysis of Whole Hearts Reveals Proliferative Cardiomyocytes in Adult Mouse
